GANODERIOL F
Homo sapiens, Probes & Drugs

Targets (5):
- RXRA (retinoid X receptor alpha): cellular pActivity 5.3
- ACHE (acetylcholinesterase (Yt blood group)): biochemical pActivity 4.66
- TNF (tumor necrosis factor): biochemical pActivity 7.78
- TOP2A (DNA topoisomerase II alpha): biochemical pActivity 4.77
- NR1H4 (nuclear receptor subfamily 1 group H member 4): cellular pActivity 5.3
